Organism: Caenorhabditis elegans
Source: WormBase anatomy annotations

Genes expressed here (1):
- ceh-13 (Homeobox protein ceh-13): WBPaper00005911

Structure: B_gamma.p
post-embryonic cell of pedigree B_gamma.p
Identifier: WBbt:0007102
Parent terms: is a post-embryonic cell
